Organism: Homo sapiens
Source: Harmonizome dataset HMDB Metabolites of Enzymes
Set type: metabolite
Association: protein-metabolite associations by manual literature curation
Measurement: association by literature curation

Genes (34):
- APOA1 (apolipoprotein A1)
- APOA4 (apolipoprotein A4)
- APOA5 (apolipoprotein A5)
- APOB (apolipoprotein B)
- APOC3 (apolipoprotein C3)
- APOE (apolipoprotein E)
- CD36 (CD36 molecule (CD36 blood group))
- CEL (carboxyl ester lipase)
- CES1 (carboxylesterase 1)
- CETP (cholesteryl ester transfer protein)
- CPT1A (carnitine palmitoyltransferase 1A)
- CPT1B (carnitine palmitoyltransferase 1B)
- CPT2 (carnitine palmitoyltransferase 2)
- DGAT1 (diacylglycerol O-acyltransferase 1)
- DGAT2 (diacylglycerol O-acyltransferase 2)
- LIPA (lipase A, lysosomal acid type)
- LIPC (lipase C, hepatic type)
- LIPE (lipase E, hormone sensitive type)
- LIPF (lipase F, gastric type)
- LIPG (lipase G, endothelial type)
- LPL (lipoprotein lipase)
- MGLL (monoglyceride lipase)
- MOGAT1 (monoacylglycerol O-acyltransferase 1)
- MOGAT2 (monoacylglycerol O-acyltransferase 2)
- MOGAT3 (monoacylglycerol O-acyltransferase 3)
- MTTP (microsomal triglyceride transfer protein)
- P4HB (prolyl 4-hydroxylase subunit beta)
- PLB1 (phospholipase B1)
- PNLIP (pancreatic lipase)
- PNLIPRP1 (pancreatic lipase related protein 1)
- PNLIPRP2 (pancreatic lipase related protein 2 (gene/pseudogene))
- PNPLA3 (patatin like domain 3, 1-acylglycerol-3-phosphate O-acyltransferase)
- PNPLA4 (patatin like domain 4, phospholipase and triacylglycerol lipase)
- SLC27A1 (solute carrier family 27 member 1)

Set: TG(20:2n6/24:0/20:3n6)
Link: http://www.hmdb.ca/metabolites/HMDB53343
